Human respiratory syncytial virus (strain RSB6190): curated Gene Ontology annotations
Source: UniProt-GOA
Evidence codes: ISS sequence or structural similarity

extracellular region (cellular component, GO:0005576)
- G (Major surface glycoprotein G): located in, ISS

host cell plasma membrane (cellular component, GO:0020002)
- G: located in, ISS

virion membrane (cellular component, GO:0055036)
- G: located in, ISS
